Organism: Homo sapiens
Source: ChEA3 tissue library, ovary
Content: genes co-expressed with the factor in samples of this tissue

Co-expressed genes (300):
DRD3, CTB-56J15.1, RP11-137P24.5, TRAV8-7, GPR119, RP11-59O2.1, OR2AP1, OR1E2, KRTAP19-7, OR6K6, MAS1L, NMS, OCM2, FAM74A3, OR7E129P, RP6-149D17.1, RP11-313I2.7, KRTAP11-1, LELP1, UMOD, OR10G3, OR6B1, OR51T1, OR1L8, TAAR5,
DPPA2P2, OR6M2P, RP11-163O19.1, RP11-652G5.1, PSKH2, PRAMEF35P, RP11-707M1.9, DEFB108E, KCTD9P3, OR4G2P, CABP5, OR10G2, OR5BS1, GOT1L1, CEACAM20, GSTM2P1, RP11-367J7.4, BPIFB6, LGALS16, PRAMEF10, ZNF285CP, NUTM1, RP11-404J24.1, RP11-166N6.1, DEFB118,
RP11-440D17.1, OTOL1, GS1-388B5.3, PRAMEF7, RP11-758G22.2, OR4C4P, SPO11, OR5H7P, OR10A2, OR6Y1, TRAJ50, OR4F14P, LGALS13, RGPD6, PZP2P, RP11-795A2.2, OCM, KIR2DP1, IGKV1OR2-118, ODF1, SCN10A, RP11-439M15.1, ANKRD20A2P, TRIM43B, MTND5P8,
GRXCR2, TMEM202, OR1D2, SPZ1, DEFB115, SPATA16, LALBA, TRGJP2, MROH3P, NLRP9, C5orf52, OR4F15, NCAN, OR2L5, PRAMEF20, TOPAZ1, KLRC2, KIR2DL2, OR10J5, TAAR1, KRTAP25-1, OR4F28P, OR51B6, OR52E2, GJA10,
GPX5, RP4-801G22.2, VN2R1P, OR6M1, OR4C9P, ZNG1E, SPRR4, SSX14P, OR2W1, PGBP, OR6C1, OR7E145P, OR51K1P, RP11-119D9.4, DEFB121, OR4K15, SLC15A5, OR56B1, SMG1P6, IL36B, GOLGA8F, LRRC53, SUMO1P1, OR56B4, RSPO2,
EI24P2, BTG4, SIGLEC28P, TRBV24OR9-2, PRAMEF22, TRGJ1, TRGJ2, OR10D4P, OR7E37P, SATL1, IFNA7, KPLCE, TRAV8-5, KLRF2, OR1M1, SPDYE22P, GSTA7P, ALKAL1, C1orf94, CHIA, ACSBG2, ACCSL, PRAMEF31P, KCNK18, EDDM3A,
AWAT1, DEFB108C, GOLGA8UP, KCNA10, GOLGA6B, RP11-1396O13.15, KIR2DL4, OR5V1, DEFB110, SSX19P, OR1L6, PGLYRP3, OR4C48P, KIR3DL2, OR4K13, PLPPR1, ACSM4, BPI, RP11-344N17.3, TRIM51DP, RP11-578F21.6, TAFA4, OR2J1, CTD-3187F8.12, AQP7P5,
OR6P1, OR56A5, OR13F1, NXF4, DNASE2B, SLC10A6, TRIM64C, CTD-2132H18.5, OR3A4P, OR4K2, NLRP14, OR1G1, OR1B1, SIGLEC29P, OR2L3, UBTFL7, IL9, OR4F4, TRIM42, WFDC9, CABS1, ADAD1, SEPTIN14P1, RP11-652G5.2, RP1-321E8.5,
KRTAP6-2, OR2T33, GOLGA8EP, PRPS1L1, TECTB, ERVV-1, GPR33, CYP2AC1P, CHEK2P5, OR2J2, GLT6D1, KIR3DL3, RP11-330C7.4, ZNF705A, ANKRD18B, AC171558.2, RETNLB, MPL, CCDC196, PRAMEF6, AC018892.8, NXPE1, CLEC9A, OR2AK2, OR52M1,
FRG2EP, OR2J3, OR7E1P, NBPF7P, TAS2R8, OR52K1, OR2T6, OR4M1, OR10J2P, API5P2, MEP1B, DEFB117, SPDYE7P, OR10G9, AC108938.3, OR13C3, CFAP141, CLEC12A, KIR2DS2, ZFHX4, BFSP2, LACRT, UOX, MTCYBP3, OR1D5,
ODF4, SCN11A, HNRNPA3P13, OR5H1, POLR2KP2, RP11-632K20.2, OR2T27, CRYGA, PRAMEF30P, SMG1P1, ELSPBP1, OR2M2, KRT1, OR4X2, TRAV26-1, SEMG2, ST13P12, OR4C10P, KRTAP20-3, OR2T12, CLEC2A, OR5H2, OR11G1P, CMA1, OR4C13,
OR4K8P, KIR2DS3, OR4F6, OR2H1, HNRNPA3P5, GABRR3, SDR9C7, CR1L, OR52J3, NEBL, BMS1P3, OR7E36P, CAPN11, FABP9, CTAGE1, OR6C3, GPR139, POM121L2, IL17F, TARDBPP2, NXF5, PPIAL4F, NOX3, OR56A3, OR52I2

Transcription factor: NEUROG1 (neurogenin 1)
